Organism: Mus musculus
Source: Gene Ontology annotations
Aspect: biological process
Evidence codes: IEA electronic annotation; IMP mutant phenotype; ISO sequence orthology; ISS sequence or structural similarity

Genes annotated directly (4):
- Abca3 (ATP-binding cassette, sub-family A member 3): involved in, IMP PMID:20190032
- Apoc1 (apolipoprotein C-I): involved in, ISO
- Sar1b (secretion associated Ras related GTPase 1B): involved in, ISS; IEA; ISO
- Surf4 (surfeit gene 4): involved in, ISS; IEA; ISO

Further genes annotated to more specific terms (159):
Abca1, Abca12, Abca13, Abca2, Abca5, Abca7, Abca8a, Abca8b, Abcb4, Abcg1, Abcg4, Acsl1, Acsl4, Acsl5, Acsl6, Adipoq, Agt, Agtr1a, Agtr2, Akt1, Akt2, Angptl3, Angptl4, Anxa2, Apoa1,
Apoa2, Apoa4, Apoc2, Apoc3, Apoe, Arv1, Atp5pf, Atp8a1, Atp8a2, Avpr1b, Bmp6, C1qtnf1, Cav1, Cdc50a, Ces1a, Ces1e, Ces1f, Ces1g, Commd1, Crh, Crhr1, Cry1, Cry2, Cyp19a1, Cyp2j5,
Cyp4f15, Dab2, Dbi, Dennd5b, Ecrg4, Edn1, Eepd1, Egf, Eprs1, Erfe, Fabp3, Fasl, Fis1, Furin, Gal, Galr1, Gdf9, Ghrl, Gpihbp1, Gps2, Gsk3a, Gsk3b, Hbp1, Hrh2, Hrh3,
Igfbp3, Il1a, Il1b, Irak1, Irs2, Itgav, Itgb3, Kcnk9, Kdm5b, Lamtor1, Ldlrap1, Lipc, Lipg, Lpcat3, Lpl, Lrat, Lrp1, Map2k6, Mapk3, Mapk9, Mfn2, Mif, Mpo, Myb, Naxe,
Nfkb1, Nfkbia, Nkx3-1, Nmb, Nr1h2, Nr1h3, Nrg1, Ntsr1, Nucb2, Nus1, Osbpl6, Oxt, P2rx7, P2ry2, Pcsk9, Pitpnm2, Pla2g10, Pla2g3, Pla2g4a, Pla2g6, Pla2g7, Pla2r1, Pltp, Pomc, Pon1,
Pparg, Prap1, Prelid1, Ptch1, Ptges, Ptpn11, Ren1, Repin1, Retn, Rpl36, Runx1, Scp2, Sec24a, Shh, Sirt1, Spp1, Srebf2, Sstr4, Syk, Tac1, Thbs1, Tmem97, Tmf1, Tnfrsf11a, Tnfsf11,
Trem2, Triap1, Tspo, Ttc39b, Vapa, Washc1, Xrcc4, Yjefn3, Zdhhc8

GO term: regulation of lipid transport
Any process that modulates the frequency, rate or extent of the directed movement of lipids into, out of or within a cell, or between cells, by means of some agent such as a transporter or pore.
Identifier: GO:0032368
Parent terms: is a regulation of transport; is a regulation of lipid localization
Regulates: regulates lipid transport
Child terms with annotated genes: negative regulation of lipid transport (38); positive regulation of lipid transport (103); regulation of sterol transport (66); regulation of intracellular lipid transport (9); regulation of acylglycerol transport (6); regulation of lipid transport across blood-brain barrier (1); regulation of fatty acid transport (39); regulation of steroid hormone secretion (30); regulation of testosterone secretion (5); regulation of phospholipid transport (16)
